Endometrial adenocarcinoma
Homo sapiens, DisGeNET, all sources

UMLS: C1153706
Class: Neoplastic Process

Score 0.3 or more (4):
AKT1 EGFR FGFR2 PIK3R2

Score 0.1 to 0.3 (8):
- KRAS (KRas proto-oncogene, GTPase)
- GPX3 (glutathione peroxidase 3)
- IRF1 (interferon regulatory factor 1)
- RRM2 (ribonucleotide reductase regulatory subunit M2)
- ESR1 (estrogen receptor 1)
- PGR (progesterone receptor)
- TP53 (tumor protein p53)
- NDC80 (NDC80 kinetochore complex component)

Score below 0.1, mostly text-mined (200):
PTEN, PTGS2, VEGFA, BCL2, ERBB2, THEMIS2, FGF2, HRAS, MT-CO2, PGF, MTCO2P12, PAEP, MAPK3, CCND1, CDKN2A, DAP, DUSP6, ESR2, FGF3, FGF7, HOXA10, HSD17B1, IGF1, IGFBP1, MSH2,
MUC4, TGFA, TNF, CXCR4, TAM, STOML2, SYTL2, INTS2, ACTB, ACVR2B, ADM, PARP1, AFP, AGTR1, APC, AR, RHOC, BAX, FOXL2, BRAF, BSG, KLF9, CA2, CA9, CA12,
CD68, CDH1, CDK4, CDKN1A, CEACAM5, CCR6, CLDN4, CLDN7, CRABP1, CSF1, CSF1R, CTSD, CYLD, CYP19A1, CYP21A2, DAPK1, RCAN1, EDN1, EFNB2, EIF4E, EPHA3, EPHB2, EPHB4, EPO, ETS1,
FASN, FKBP4, FKBP5, FOXC2, FOXO1, FUT4, G6PC1, MSTN, GH1, GHR, CXCL1, MSH6, HIF1A, HK2, HOXA11, HP, TNC, IFNG, IGF2, IL6, CXCR2, IL11, INHA, INHBC, INSR,
ITGB4, KRT17, LGALS1, LGALS9, LIF, LNPEP, MDM2, MME, MMP9, MMP12, MMP14, MSN, MUC2, MUC5AC, MUC6, NEU1, NOTCH1, NTSR1, PAX2, PCNA, PIGR, PMS2P2, POU5F1, PPARD, PPIB,
PRB1, MAPK1, PTGER4, RBP1, RPE65, RPL36A, CCL5, CCL20, CXCL12, SHBG, SLC9A1, SLIT3, SMARCA4, SMARCB1, STAT3, TGFB1, TGFBR1, THBS2, TSG101, UCN, SCGB1A1, UVRAG, WNT7A, SLC7A5, ARID1A,
TP63, AKR1C3, CLDN1, SLC16A4, SLC16A3, NEURL1, EBAG9, SLIT2, ADIPOQ, CHST3, ADAMTS1, LRIG2, NR1H3, FST, OLFM4, TCFL5, CKAP4, RASSF1, WIF1, SMUG1, LAT, DLL1, RACGAP1, PPME1, LSR,
ERRFI1, LARP6, CDC42SE2, SLC12A9, ACKR3, HMGN5, KCNH6, SPRY4, MUC16, CD109, FOXR2, MIR106A, MIR127, MIR145, MIR200A, MIR203A, MIR34A, MIR372, MIR410, MIR202, POU5F1P3, POU5F1P4, POTEF, PMS2P6, H3P10
